# glycerol catabolic process

Organism: Sus scrofa
Source: Gene Ontology annotations
Aspect: biological process
Evidence codes: IBA biological aspect of ancestor; IEA electronic annotation

The chemical reactions and pathways resulting in the breakdown of glycerol, 1,2,3-propanetriol, a sweet, hygroscopic, viscous liquid, widely distributed in nature as a constituent of many lipids.

Genes annotated directly (4):
- A0A287BD08: involved in, IEA
- GK (glycerol kinase): involved in, IEA
- GK5 (glycerol kinase 5): involved in, IEA
- TKFC (triokinase and FMN cyclase): involved in, IBA

Identifier: GO:0019563
Synonyms: glycerol breakdown; glycerol catabolism; glycerol degradation
Parent terms: is a glycerol metabolic process; is a alditol catabolic process
